# pterygium

Organism: Caenorhabditis elegans
Source: Alliance of Genome Resources disease annotations
Evidence codes: IEA electronic annotation

A corneal disease that is characterized by a triangular tissue growth located in cornea of the eye that is the result of collagen degeneration and fibrovascular proliferation.

Associated genes (12):
- ctl-1 (Catalase-2): marker via orthology, IEA based on CAT (Hsa)
- let-756 (Protein let-756): marker via orthology, IEA based on FGF2 (Hsa)
- ctl-2 (Peroxisomal catalase 1): marker via orthology, IEA based on CAT (Hsa)
- gst-10 (Glutathione S-transferase P 10;glutathione transferase): implicated via orthology, IEA based on GSTM1 (Hsa)
- zmp-5 (Peptidase metallopeptidase domain-containing protein): implicated via orthology, IEA based on MMP2 (Hsa)
- gst-23 (Glutathione S-transferase): implicated via orthology, IEA based on GSTM1 (Hsa)
- ver-3 (Tyrosine-protein kinase receptor ver-3): marker via orthology, IEA based on KDR (Hsa)
- ver-4 (Tyrosine-protein kinase receptor ver-4): marker via orthology, IEA based on KDR (Hsa)
- ctl-3 (Catalase): marker via orthology, IEA based on CAT (Hsa)
- ver-1 (Protein ver-1): marker via orthology, IEA based on KDR (Hsa)
- ced-9 (Apoptosis regulator ced-9): marker via orthology, IEA based on Bcl2l2 (Rno)
- K03B8.6 (uncharacterized protein): marker via orthology, IEA based on MMP9 (Hsa)

Identifier: DOID:0002116
Synonyms: pterygiums; surfer's eye
Parent terms: is a corneal disease
